# actin cortical patch localization

Organism: Rattus norvegicus
Source: Gene Ontology annotations
Aspect: biological process
Evidence codes: IEA electronic annotation

Any process in which actin cortical patches are transported to, or maintained in, a specific location. An actin cortical patch is a discrete actin-containing structure found just beneath the plasma membrane in fungal cells.

Genes annotated directly (1):
- Bin3 (bridging integrator 3): involved in, IEA

Identifier: GO:0051666
Synonyms: actin cortical patch localisation; establishment and maintenance of actin cortical patch localization
Parent terms: is a cellular localization
